Organism: Rattus norvegicus
Source: Gene Ontology annotations
Aspect: biological process
Evidence codes: ISO sequence orthology

Genes annotated directly (2):
- Wnt9b (Wnt family member 9B): acts upstream of or within, ISO
- Erbb4 (erb-b2 receptor tyrosine kinase 4): acts upstream of or within, ISO

GO term: establishment of planar polarity involved in nephron morphogenesis
Coordinated organization of groups of cells in the plane of an epithelium that contributes to the shaping of a nephron.
Identifier: GO:0072046
Parent terms: is a establishment of planar polarity; part of nephron morphogenesis
